Organism: Drosophila melanogaster
Source: FlyEnrichr library GO Biological Process 2018
Set type: genes annotated to a Gene Ontology biological process

Genes (53):
SCCRO3, PIP4K, FarO, Myc, puf, hfp, Pten, RagA-B, mTor, ey, Tcs5, CG9328, CG7423, bun, Sesn, pix, srl, Wdr24, Orct2, Lamtor2, AMPKalpha, mRpL12, foxo, cic, S6k,
Paip2, Lnk, InR, Torsin, CycD, Atg1, Rheb, Hph, Ilp2, Thor, raptor, Pi3K92E, sl, spidey, gig, vito, eIF4E1, Ras85D, Pdk1, Akt, HDAC3, fkh, Cdk4, sima, Mnt,
Tsc1, dco, Mer

Set: regulation of cell growth (GO:0001558)
